Organism: Homo sapiens
Source: Harmonizome
Sets of proteins targeted by drugs by manual literature curation

## Glycerol Phenylbutyrate
Genes: PNLIP

## Adenosine Phosphonoacetic Acid
Genes: NME1

## 3-(INDOL-3-YL) LACTATE
A 2-hydroxy carboxylate that is the conjugate base of 3-(indol-3-yl)lactic acid. (Chemical Entities of Biological Interest Ontology, CHEBI_17282)
Genes: HAO1

## Acetylcholine
Genes: ACHE, SLC22A1, SLC22A5

## VEGF-AS
Genes: VEGFA

## Mercury Diiodide
A mercury coordination entity composed of mercury and iodine with formula HgI2. (Chemical Entities of Biological Interest Ontology, CHEBI_49659)
Genes: SULT2A1

## 1-Hydroxy-1-Thio-Glycerol
Genes: PREP

## Glycinamide Ribonucleotide
A ribonucleotide that has formula C7H13N2O8P. (Chemical Entities of Biological Interest Ontology, CHEBI_24367)
Genes: GART

## GALACTOSE GREASE
Genes: ABO

## Adenosine-5-Diphosphoribose
Genes: EEF2, GAPDH, SIRT3, SIRT5

## Selenocysteine
An alpha-amino acid that consists of alanine where one of the methyl hydrogens is substituted with a seleno group. (Chemical Entities of Biological Interest Ontology, CHEBI_9093)
Genes: CAMP, NME1

## Adenosine Monotungstate
Genes: FHIT

## 4-Hydroxy-Aconitate Ion
Genes: ACO2

## 5-Bromonicotinamide
Genes: ART1

## Bexarotene
Genes: CYP2C9, CYP3A4, RXRA, RXRB, RXRG

## N-Benzylformamide
A formamide that has formula C8H9NO. (Chemical Entities of Biological Interest Ontology, CHEBI_41117)
Genes: ADH1B

## Diprenorphine
A morphinane alkaloid that has formula C26H35NO4. (Chemical Entities of Biological Interest Ontology, CHEBI_4650)
Genes: OPRD1, OPRK1, OPRM1, TRIM13

## Delavirdine
Genes: CYP1A2, CYP2C19, CYP2C8, CYP3A5, CYP3A7

## 7,8-dimethylalloxazine
Genes: BLVRB

## Pamidronate
Genes: FDPS

## Almotriptan
Genes: CYP2C8, CYP2E1, FMO3, HTR1B, HTR1D, MAOA

## GMX1777
Genes: NAMPT

## 4-(METHYLSULFONYL)BENZENECARBOXIMIDAMIDE
Genes: PRSS1

## Diethylpropion
An aromatic ketone that is propiophenone in which one of the hydrogens alpha- to the carbonyl is substituted by a diethylamino group. A central stimulant and indirect-acting sympathomimetic, it is an appetite depressant and is used as the hydrochloride as an anoretic in the short term management of obesity. (Chemical Entities of Biological Interest Ontology, CHEBI_4530)
Genes: SLC6A2, SLC6A3

## INCB3284
Genes: CCR2

## Coproporphyrin I
A coproporphyrin that has formula C36H38N4O8. (Chemical Entities of Biological Interest Ontology, CHEBI_28421)
Genes: UROD

## 5-(4-Methoxyphenoxy)-2,4-Quinazolinediamine
Genes: DHFR2

## Alverine
Genes: HTR1A

## XL784
Genes: ADAM10

## Hexadecanal
A 2,3-saturated fatty aldehyde that has formula C16H32O. (Chemical Entities of Biological Interest Ontology, CHEBI_17600)
Genes: DBI, RHO


Collection: DrugBank Drug Targets
